# DAP12 interactions

Organism: Homo sapiens
Source: Harmonizome dataset Reactome Pathways 2024
Set type: pathway
Association: protein-pathway associations from curated pathways
Measurement: association by literature curation

Genes (45):
CD300LB PLCG1 FYN SIRPB1 SIGLEC16 TREM1 PIK3CA NRAS GRAP2 PIK3R1 KIR2DS1 LAT PLCG2 PIK3R2 PIK3CB KLRC2 KIR2DS4 VAV3 SIGLEC14 SHC1 CLEC5A TYROBP KIR3DS1 VAV2 NCR2
B2M KLRD1 CD300E LCP2 KLRK1 KRAS TREM2 KIR2DS5 HLA-E KIR2DS2 BTK SIGLEC15 HRAS RAC1 HLA-C SOS1 GRB2 LCK HLA-B SYK

Link: https://reactome.org/PathwayBrowser/#/R-HSA-2172127
